Gene list: GOBP_ALPHA_BETA_T_CELL_PROLIFERATION
Species: Homo sapiens
Database: MSigDB 2026.2.Hs, GO biological process
Description: alpha-beta T cell proliferation
Exact source: GO:0046633

Members (32):
- ARG2 (arginase 2)
- CCR2 (C-C motif chemokine receptor 2)
- CD274 (CD274 molecule)
- CD55 (CD55 molecule (Cromer blood group))
- CD81 (CD81 molecule)
- EBI3 (Epstein-Barr virus induced 3)
- ELF4 (E74 like ETS transcription factor 4)
- HLA-A (major histocompatibility complex, class I, A)
- HLA-E (major histocompatibility complex, class I, E)
- IL12A (interleukin 12A)
- IL12B (interleukin 12B)
- IL12RB1 (interleukin 12 receptor subunit beta 1)
- IL12RB2 (interleukin 12 receptor subunit beta 2)
- IL18 (interleukin 18)
- IL23A (interleukin 23 subunit alpha)
- IL23R (interleukin 23 receptor)
- IRF1 (interferon regulatory factor 1)
- LGALS9 (galectin 9)
- LGALS9B (galectin 9B)
- LGALS9C (galectin 9C)
- MAPK8IP1 (mitogen-activated protein kinase 8 interacting protein 1)
- RASAL3 (RAS protein activator like 3)
- SH3RF1 (SH3 domain containing ring finger 1)
- SLC4A2 (solute carrier family 4 member 2)
- TARM1 (T cell-interacting, activating receptor on myeloid cells 1)
- TGFBR2 (transforming growth factor beta receptor 2)
- TNFRSF14 (TNF receptor superfamily member 14)
- TNFSF4 (TNF superfamily member 4)
- TWSG1 (twisted gastrulation BMP signaling modulator 1)
- VSIR (V-set immunoregulatory receptor)
- XCL1 (X-C motif chemokine ligand 1)
- ZBTB7B (zinc finger and BTB domain containing 7B)
